Organism: Homo sapiens
Source: KEA3, STRING library
Content: functional partners from STRING

Associated proteins (1981):
A1BG-AS1, AAK1, ABHD4, ABHD5, ACAN, ACP5, ACTRT1, ADCY1, ADCY10, ADCY2, ADCY3, ADCY4, ADCY5, ADCY6, ADCY7, ADCY8, ADCY9, ADH5, ADORA1, ADORA2B, ADRB1, ADRB2, AEBP2, AGL, AKAP1,
AKAP10, AKAP13, AKAP17A, AKAP6, AKAP7, AKAP8, AKAP8L, AKIP1, AKT1, AKT2, AKT3, AKTIP, ALDH7A1, ALG13, AMELX, ANAPC10, ANKRD20A1, ANKRD20A3P, ANKRD45, ANOS1, APOBEC2, APOLD1, APOO, AQP1, AQP10,
AQP2, AQP3, AQP7, AQP9, ARF1, ARF3, ARF4, ARF5, ARF6, ARHGEF15, ARHGEF16, ARHGEF18, ARHGEF26, ARHGEF28, ARHGEF3, ARL1, ARL10, ARL11, ARL13B, ARL14, ARL15, ARL16, ARL17A, ARL17B, ARL3,
ARL4A, ARL4C, ARL4D, ARL5A, ARL5B, ARL5C, ARL6, ARL8A, ARL8B, ARL9, ARMCX2, ARSD, ARSF, ARSH, ARSL, ASCC1, ASCL4, ASMT, ASMTL, ASPM, ATF2, ATF3, ATF7, ATG4A, ATG4B,
ATG4C, ATG4D, ATMIN, ATP2A2, ATP2B2, ATP2B4, ATP6V1A, ATR, AURKA, AURKB, AURKC, AVIL, AVPR2, BAG3, BATF, BATF2, BATF3, BCAT1, BCL11A, BCL11B, BCL6, BCL6B, BCL9L, BEND2, BLK,
BMP2, BMP2K, BMP4, BMP8A, BOLA2, BOLA2B, BOLL, BRSK1, BRSK2, BSN, BUB1B-PAK6, C1orf115, C2CD2, C5orf15, CA5B, CACNA1S, CALM1, CALM2, CALM3, CALR, CAMK1, CAMK1D, CAMK1G, CAMK2A, CAMK2B,
CAMK2D, CAMK2G, CAMK4, CAMKK1, CAP1, CAP2, CAPN1, CAPN11, CAPN2, CAPN3, CAPN5, CAPN6, CAPN8, CAPN9, CAPRIN2, CAPS, CAPS2, CAPSL, CCBE1, CCDC43, CCNA2, CCNB1, CCNB2, CCNC, CCND2,
CDC16, CDC20, CDC27, CDC37, CDC37L1, CDC42, CDC50A, CDC50B, CDC50CP, CDC7, CDK1, CDK10, CDK14, CDK15, CDK16, CDK17, CDK18, CDK2, CDK3, CDK4, CDK5, CDK6, CDK7, CDK9, CDKL1,
CDKL2, CDKL4, CDYL, CER1, CHAC1, CHEK1, CHEK2, CHKA, CHKB, CHP1, CHP2, CHRAC1, CHUK, CIB1, CIB4, CIRBP, CIT, CLCA1, CLCA4, CLK1, CLK2, CLK3, CLK4, CNBD2, CNGA3,
CNNM1, CNNM2, CNNM3, CNNM4, CNOT3, COL6A3, COL6A6, CORO1A, CORO1B, CORO1C, CORO2A, CORO2B, CORO6, COX7B, CPLANE1, CPLANE2, CREB1, CREB5, CRK, CRKL, CSF2RA, CSK, CSNK1A1, CSNK1D, CSNK2A1,
CSNK2A2, CSNK2A3, CSNK2B, CTCF, CTCFL, CTPS2, CUX1, CUX2, DAAM1, DAAM2, DAND5, DAPK2, DAPK3, DAZL, DCAF7, DDI1, DDI2, DDX3X, DGKE, DHCR7, DHH, DHRSX, DIRAS1, DIRAS2, DIRAS3,
DKK1, DKK2, DKK3, DKK4, DNAJC16, DNAJC25, DNAJC27, DNM1, DNM1L, DNM2, DNM3, DPY19L1, DPY19L2, DPY19L3, DPY19L4, DUX4, DUX4L1, DUX4L2, DUX4L3, DUX4L4, DUX4L5, DUX4L6, DUX4L7, DUX4L8, DVL1,
DYRK1A, DYRK1B, DYRK2, DYRK3, DYRK4, E4F1, EEF2K, EFHB, EGR1, EGR2, EGR3, EGR4, EIF1AX, EIF2S2, EIF2S3, EIF3C, EIF3CL, EIF4B, EIF4E2, EIF4EBP2, EIF4H, EIF5, ELAPOR1, ELAPOR2, ENDOU,
EPRS1, EPS15, EPS15L1, ERAS, ERICH2, ESM1, ESPL1, ETNK1, ETNK2, FAIM2, FASTKD4, FBP1, FBP2, FBXO33, FEZF1, FEZF2, FGFBP1, FIZ1, FMN1, FOS, FOSB, FOSL1, FOSL2, FOXA1, FOXA2,
FOXA3, FOXB1, FOXB2, FOXC1, FOXC2, FOXD1, FOXD2, FOXD3, FOXD4, FOXD4L1, FOXD4L3, FOXD4L4, FOXD4L5, FOXD4L6, FOXE1, FOXE3, FOXF1, FOXF2, FOXG1, FOXH1, FOXI1, FOXI2, FOXI3, FOXJ1, FOXJ2,
FOXJ3, FOXK1, FOXK2, FOXL1, FOXL2, FOXM1, FOXN1, FOXN2, FOXN3, FOXN4, FOXO1, FOXO3, FOXO4, FOXO6, FOXP1, FOXP2, FOXP3, FOXP4, FOXQ1, FOXR1, FOXR2, FOXS1, FRAS1, FRAT2, FRK,
FRMPD2, FSCB, FSTL4, FUNDC1, FURIN, FXN, FYN, FZD1, FZD2, FZD3, FZD7, FZD9, FZR1, GABARAP, GABARAPL1, GABARAPL2, GAK, GCAT, GCK, GEM, GEMIN8, GFI1, GFI1B, GLI1, GLI2,
GLI3, GLI4, GLIS1, GLIS2, GLIS3, GNA11, GNA12, GNA13, GNA14, GNA15, GNAI1, GNAI2, GNAI3, GNAL, GNAO1, GNAQ, GNAS, GNAT1, GNAT2, GNAT3, GNAZ, GNB1, GNB2, GNB3, GNB4,
GNB5, GNG12, GNG13, GPKOW, GPN2, GPR82, GRID2IP, GRIN1, GRIN2A, GRIN2B, GRINA, GRK2, GRK3, GRK6, GRSF1, GSK3A, GSK3B, GSN, GSPT1, GSPT2, GTF2F1, GTF3A, GTPBP6, GUCA1C, GUCY1A1,
GUCY1A2, GUCY1B1, GUCY2C, GUCY2D, GUCY2F, GYG2, GYS1, GYS2, GZF1, H2BC1, H2BC10, H2BC11, H2BC12, H2BC12L, H2BC13, H2BC14, H2BC15, H2BC17, H2BC18, H2BC21, H2BC26, H2BC3, H2BC4, H2BC5, H2BC6,
H2BC7, H2BC8, H2BC9, H2BW1, H2BW2, HCFC1, HCFC2, HCK, HIC1, HIC2, HIPK1, HIPK2, HIPK3, HIPK4, HIVEP1, HIVEP2, HIVEP3, HK1, HK2, HK3, HKDC1, HNRNPA0, HNRNPA1, HNRNPA1L2, HNRNPA2B1,
HNRNPA3, HNRNPAB, HNRNPC, HNRNPCL1, HNRNPCL2, HNRNPD, HNRNPDL, HRAS, HSF1, HSF2, HSF4, HSFX1, HSFX2, HSP90AA1, HSP90AB1, HSPA12A, HSPA12B, HSPA13, HSPA14, HSPA1A, HSPA1B, HSPA1L, HSPA2, HSPA4, HSPA4L,
HSPA5, HSPA6, HSPA8, HSPA9, HSPH1, HTATIP2, HUNK, HUWE1, HYOU1, HYPK, IDH1, IFT25, IFT81, IGDCC4, IHH, IKZF1, IKZF2, IKZF3, IKZF4, IKZF5, IL3RA, IL9R, ILKAP, IP6K1, IP6K2,
IP6K3, IPMK, IQCB1, IRAK4, ITPKA, ITPR1, ITPR2, ITPR3, ITSN1, ITSN2, JDP2, KANK1, KCNMA1, KCNMB3, KCNU1, KDM4A, KDM4B, KDM4C, KDM4D, KDM4E, KDM5A, KDM5B, KDM5C, KDM6A, KDM6B,
KHDRBS3, KIAA1586, KLF1, KLF10, KLF11, KLF12, KLF13, KLF14, KLF15, KLF16, KLF17, KLF2, KLF3, KLF4, KLF5, KLF6, KLF7, KLF8, KLF9, KLHL15, KLHL24, KLHL29, KRABD1, KRABD4, KRABD5,
KRAS, LANCL3, LARP6, LASP1, LBR, LCMT1, LCMT2, LDHB, LEF1, LFNG, LHCGR, LIPE, LMF1, LONRF2, LONRF3, LPIN1, LPIN2, LPIN3, LRFN5, LRRK1, LRRK2, LYN, MAF1, MAGED2, MAP1LC3A,
MAP1LC3B, MAP1LC3B2, MAP1LC3C, MAP2, MAP2K1, MAP2K2, MAP2K3, MAP2K4, MAP2K5, MAP2K6, MAP3K7, MAP3K8, MAP4, MAPK1, MAPK10, MAPK11, MAPK12, MAPK13, MAPK14, MAPK15, MAPK3, MAPK4, MAPK6, MAPK7, MAPK8,
MAPK9, MAPKAPK3, MAPT, MAST1, MAZ, MBTPS1, MC2R, MECOM, MED12, MED13, MED13L, MED22, MEGF10, MEGF11, MEGF6, MELK, MET, MFN1, MFN2, MID1, MIP, MIR1199, MIXL1, MKNK2, MLKL,
MOS, MPDZ, MRAS, MRPL12, MRPL34, MRPL36, MRPL38, MRPL41, MRPL43, MRPL57, MRPS16, MRPS26, MRPS34, MSL3, MST1R, MTF1, MTF2, MTOR, MUC7, MX1, MX2, MXRA5, MYBPC3, MYC, MYH10,
MYLK4, MYNN, MYO16, MYO19, MYO1A, MYO1B, MYO1C, MYO1D, MYO1G, MYO1H, MYO3A, MYO3B, MYO5A, MYO5B, MYO5C, MZF1, NACC1, NACC2, NAP1L2, NCCRP1, NCOA7, NEB, NEBL, NEK2, NEK3,
NEK6, NEK7, NET1, NF1, NFAT5, NFKBIA, NFYC, NGEF, NIM1K, NIPA1, NIPA2, NIPAL1, NIPAL2, NIPAL3, NIPAL4, NKRF, NLGN3, NLGN4X, NPR1, NPR2, NPR3, NRAP, NRAS, NRIP2, NRIP3,
NUAK1, NXF2, NXF2B, OGT, OPA1, OR6C3, OSBP, OSBP2, OSBPL3, OSBPL6, OSBPL7, OSR1, OSR2, OSTC, OXR1, OXSR1, P2RY8, P4HB, PABPC1, PABPC1L, PABPC3, PABPC4, PAG1, PAH, PAK1,
PAK2, PAK3, PAK4, PAK5, PALM2AKAP2, PASK, PATJ, PATZ1, PAX3, PAX4, PAX6, PAX7, PBK, PC, PCDH11X, PCDH9, PCLO, PCSK1, PCSK2, PCSK4, PCSK5, PCSK6, PCSK7, PCSK9, PDE10A,
PDE11A, PDE1A, PDE1B, PDE1C, PDE2A, PDE3A, PDE3B, PDE4A, PDE4B, PDE4C, PDE4D, PDE5A, PDE6A, PDE6B, PDE6C, PDE7A, PDE7B, PDE8A, PDE8B, PDE9A, PDHA1, PDIA2, PDIA3, PDIA4, PDIK1L,
PDPK1, PDZD9, PEAR1, PEG3, PFDN4, PFDN6, PFKFB1, PFKFB2, PFKFB3, PFKFB4, PGBD1, PGBD2, PHKG1, PHKG2, PHLPP1, PHLPP2, PI4KA, PI4KB, PIK3C2A, PIK3C2B, PIK3C2G, PIK3C3, PIK3CA, PIK3CB, PIK3CD,
PIK3CG, PIK3R3, PIM1, PIM2, PIM3, PIN4, PIP4K2A, PIP4K2B, PIP5K1A, PIP5K1B, PIP5K1C, PITPNA, PITPNB, PITPNC1, PITPNM1, PITPNM2, PITPNM3, PKD1, PKDREJ, PKIA, PKIB, PKIG, PKLR, PKM, PLAG1,
PLAGL1, PLAGL2, PLCB1, PLCB2, PLCB3, PLCB4, PLCD3, PLCE1, PLCXD1, PNCK, PNPLA1, PNPLA2, PNPLA3, PNPLA4, PNPLA5, PNPLA6, PNPLA7, POGZ, POLE4, POLR1C, POLR1D, POLR2C, POLR2D, POLR2G, POLR2J,
POLR2J3, POLR3H, PORCN, PP2D1, PPM1A, PPM1B, PPM1D, PPM1E, PPM1F, PPM1K, PPM1L, PPM1N, PPP1CA, PPP1CB, PPP1CC, PPP1R8, PPP2R1A, PPP2R1B, PPP2R3B, PPP2R5A, PPP2R5C, PPP2R5E, PPP3CA, PPP3CB, PPP3CC,
PPP3R1, PPP3R2, PPP4R1, PPP4R4, PPP5C, PPP5D1P, PPP6C, PPTC7, PRDM10, PRDM13, PRDM14, PRDM15, PRDM16, PRDM4, PRDM5, PRDM6, PRDM8, PRDM9, PRKAA1, PRKAA2, PRKAG1, PRKAG2, PRKAG3, PRKAR1A, PRKAR1B,
PRKAR2A, PRKAR2B, PRKDC, PRKG1, PRKG2, PRMT2IP, PRP4K, PRR32, PSKH1, PSKH2, PTPN1, PTPN11, PTPN12, PTPN13, PTPN14, PTPN18, PTPN2, PTPN20, PTPN21, PTPN22, PTPN23, PTPN3, PTPN4, PTPN5, PTPN6,
PTPN7, PTPN9, PTPRA, PTPRB, PTPRC, PTPRD, PTPRE, PTPRF, PTPRG, PTPRH, PTPRJ, PTPRK, PTPRM, PTPRN, PTPRN2, PTPRO, PTPRQ, PTPRR, PTPRS, PTPRT, PTPRU, PTPRZ1, PUDP, PYGO2, RAB11A,
RAB11B, RAB12, RAB14, RAB17, RAB20, RAB22A, RAB24, RAB25, RAB2A, RAB2B, RAB31, RAB39A, RAB39B, RAB42, RAB4A, RAB4B, RAB5A, RAB5B, RAB5C, RABGEF1, RABL2A, RABL2B, RAC1, RAC2, RAC3,
RAD9A, RAD9B, RADIL, RALA, RALB, RALBP1, RALGPS1, RALGPS2, RALY, RALYL, RAP1A, RAP1B, RAP2A, RAP2B, RAP2C, RAPGEF1, RAPGEF3, RAPGEF4, RASD1, RASD2, RASGEF1B, RASGRF1, RASGRF2, RASGRP1, RASGRP2,
RASGRP3, RASGRP4, RASIP1, RASL10A, RASL10B, RASL11A, RASL11B, RASL12, RBAK, RBM12, RBM12B, RBM3, RBM34, RBMX, RBX1, RELCH, REM1, REM2, REPIN1, RERG, RERGL, RESP18, REST, RHBDF1, RHBDF2,
RHBDL3, RHEB, RHEBL1, RHOA, RHOB, RHOBTB1, RHOBTB2, RHOBTB3, RHOC, RHOD, RHOF, RHOG, RHOH, RHOJ, RHOQ, RHOT1, RHOT2, RHOU, RHOV, RIMS1, RIMS2, RIMS3, RIMS4, RIOK1, RIOK3,
RIPK3, RIPK4, RIT1, RIT2, RLF, RMND5A, RNASEL, RND1, RND2, RND3, ROCK1, RPGR, RPL14, RPL29, RPLP2, RPS14, RPS27A, RPS3, RPS4X, RPS6KB1, RPS6KB2, RRAD, RRAS, RRAS2, RREB1,
RSPO1, RSPO2, RSPO3, RSPO4, RSRC1, SAAL1, SALL1, SALL3, SASH1, SASS6, SBK2, SCAND1, SCAND3, SCARF1, SCARF2, SCGB2B2, SCIN, SCNN1A, SCNN1B, SCNN1G, SDCBP, SENP7, SFN, SGK1, SGK2,
SGK3, SGPL1, SH3PXD2A, SH3PXD2B, SHH, SHOC1, SHOX, SIAH1, SIAH2, SLC25A5, SLC25A6, SLC6A1, SLC6A11, SLC6A12, SLC6A13, SLC6A14, SLC6A15, SLC6A16, SLC6A17, SLC6A18, SLC6A19, SLC6A2, SLC6A20, SLC6A3, SLC6A4,
SLC6A5, SLC6A6, SLC6A7, SLC6A8, SLC6A9, SLC9C2, SLF1, SLIRP, SMAD6, SMG1, SMO, SMPD1, SMPDL3A, SMPDL3B, SOS1, SOS2, SOX1, SOX15, SOX3, SOX8, SOX9, SP1, SP2, SP3, SP4,
SP5, SP6, SP7, SP8, SP9, SPANXC, SPANXD, SPANXN4, SPRY3, SRC, SRSF10, SRSF12, STAB1, STAB2, STIM1, STIM2, STIP1, STK11, STK17A, STK17B, STK24, STK25, STK26, STK3, STK32A,
STK32B, STK32C, STK33, STK36, STK38, STK38L, STK39, STK4, STK40, STX11, STX19, STX1A, STX1B, STX2, STX3, STX4, SUFU, SUGT1, SUPT5H, SYNRG, TAB1, TAB3, TANC1, TANC2, TAS1R1,
TAS1R2, TAS1R3, TBL1X, TBL1XR1, TCF7, TCF7L1, TCF7L2, TCP11, TCP11L1, TCP11L2, TCP11X2, TEAD1, TEAD2, TEAD3, TEAD4, TEN1-CDK3, TESC, TFIP11, TGFBI, TGFBR1, TGFBR2, TGIF2LX, TH, THAP1, TLDC2,
TM7SF2, TMBIM1, TMBIM4, TMEM245, TMPRSS4, TMSB4X, TMX3, TNFAIP6, TNK2, TOMM40, TOMM40L, TOMM70, TPH1, TPH2, TPK1, TPP2, TRA2A, TRA2B, TRAF6, TREH, TRIB1, TRIB2, TRIB3, TRIM23, TRNAU1AP,
TRPM5, TRPV1, TRPV2, TRPV3, TRPV4, TRPV5, TRPV6, TRRAP, TSPYL2, TSR2, TSSK1B, TSSK2, TSSK3, TSSK4, TSSK6, TTBK2, TTC12, TTC28, TTC31, TTLL11, TTLL6, TTLL7, TULP3, TXLNA, TXLNB,
TXLNG, TXNDC11, UBA1, UBA6, UBASH3A, UBASH3B, UBE2H, UBE2K, ULK3, ULK4, UNK, UPK2, USP39, USP9X, UTP6, VAMP7, VCX3A, VEZF1, VIL1, VILL, VRK1, VRK2, VRK3, VSIG4, VWA3A,
WASF1, WASF2, WASF3, WDR38, WIZ, WNT1, WNT6, WNT7A, WNT8A, WT1, WWC3, XG, YES1, YWHAB, YWHAE, YWHAG, YWHAH, YWHAQ, YWHAZ, YY1, YY2, ZBED1, ZBTB1, ZBTB10, ZBTB11,
ZBTB12, ZBTB14, ZBTB16, ZBTB17, ZBTB18, ZBTB2, ZBTB20, ZBTB21, ZBTB22, ZBTB24, ZBTB25, ZBTB26, ZBTB3, ZBTB32, ZBTB33, ZBTB34, ZBTB35, ZBTB37, ZBTB38, ZBTB39, ZBTB4, ZBTB40, ZBTB41, ZBTB42, ZBTB43,
ZBTB44, ZBTB45, ZBTB46, ZBTB47, ZBTB48, ZBTB49, ZBTB5, ZBTB6, ZBTB7A, ZBTB7B, ZBTB7C, ZBTB8A, ZBTB8B, ZBTB9, ZCCHC18, ZCRB1, ZDHHC15, ZDHHC2, ZDHHC20, ZFAND5, ZFAND6, ZFAT, ZFP1, ZFP14, ZFP2,
ZFP28, ZFP3, ZFP30, ZFP37, ZFP42, ZFP57, ZFP62, ZFP64, ZFP69, ZFP69B, ZFP82, ZFP90, ZFP91, ZFP92, ZFPM1, ZFPM2, ZFX, ZFYVE9, ZIC1, ZIC2, ZIC3, ZIC4, ZIC5, ZIK1, ZIM2,
ZIM3, ZKSCAN1, ZKSCAN2, ZKSCAN3, ZKSCAN4, ZKSCAN5, ZKSCAN7, ZKSCAN8, ZNF10, ZNF100, ZNF101, ZNF106, ZNF107, ZNF112, ZNF114, ZNF117, ZNF12, ZNF121, ZNF124, ZNF132, ZNF133, ZNF134, ZNF135, ZNF136, ZNF138,
ZNF14, ZNF140, ZNF141, ZNF142, ZNF143, ZNF146, ZNF148, ZNF154, ZNF155, ZNF157, ZNF16, ZNF160, ZNF165, ZNF169, ZNF17, ZNF174, ZNF175, ZNF177, ZNF18, ZNF180, ZNF181, ZNF182, ZNF184, ZNF189, ZNF19,
ZNF195, ZNF197, ZNF2, ZNF20, ZNF200, ZNF202, ZNF205, ZNF208, ZNF211, ZNF212, ZNF213, ZNF214, ZNF215, ZNF217, ZNF219, ZNF22, ZNF221, ZNF222, ZNF223, ZNF224, ZNF225, ZNF226, ZNF227, ZNF229, ZNF23,
ZNF230, ZNF232, ZNF233, ZNF234, ZNF235, ZNF236, ZNF239, ZNF24, ZNF248, ZNF25, ZNF250, ZNF251, ZNF253, ZNF254, ZNF256, ZNF257, ZNF26, ZNF260, ZNF263, ZNF264, ZNF266, ZNF267, ZNF268, ZNF273, ZNF274,
ZNF275, ZNF276, ZNF28, ZNF280A, ZNF280B, ZNF280C, ZNF280D, ZNF281, ZNF282, ZNF283, ZNF284, ZNF285, ZNF286B, ZNF287, ZNF292, ZNF296, ZNF3, ZNF30, ZNF300, ZNF302, ZNF304, ZNF311, ZNF316, ZNF317, ZNF319,
ZNF32, ZNF320, ZNF321P, ZNF322, ZNF324, ZNF324B, ZNF329, ZNF331, ZNF333, ZNF334, ZNF335, ZNF337, ZNF33A, ZNF33B, ZNF34, ZNF341, ZNF343, ZNF345, ZNF347, ZNF35, ZNF350, ZNF354A, ZNF354B, ZNF354C, ZNF358,
ZNF362, ZNF366, ZNF367, ZNF37A, ZNF382, ZNF383, ZNF384, ZNF391, ZNF394, ZNF396, ZNF397, ZNF398, ZNF404, ZNF407, ZNF408, ZNF41, ZNF410, ZNF414, ZNF415, ZNF416, ZNF417, ZNF418, ZNF419, ZNF420, ZNF423,
ZNF425, ZNF426, ZNF429, ZNF43, ZNF430, ZNF431, ZNF432, ZNF433, ZNF436, ZNF438, ZNF439, ZNF44, ZNF440, ZNF441, ZNF442, ZNF443, ZNF444, ZNF445, ZNF446, ZNF449, ZNF45, ZNF451, ZNF454, ZNF460, ZNF461,
ZNF462, ZNF467, ZNF468, ZNF469, ZNF470, ZNF471, ZNF473, ZNF479, ZNF48, ZNF480, ZNF483, ZNF484, ZNF485, ZNF486, ZNF487, ZNF488, ZNF490, ZNF491, ZNF492, ZNF493, ZNF496, ZNF497, ZNF500, ZNF501, ZNF502,
ZNF506, ZNF507, ZNF510, ZNF512, ZNF512B, ZNF513, ZNF514, ZNF516, ZNF517, ZNF518A, ZNF518B, ZNF519, ZNF521, ZNF524, ZNF525, ZNF526, ZNF527, ZNF528, ZNF529, ZNF530, ZNF532, ZNF534, ZNF536, ZNF540, ZNF541,
ZNF543, ZNF544, ZNF546, ZNF547, ZNF548, ZNF549, ZNF550, ZNF551, ZNF552, ZNF554, ZNF555, ZNF556, ZNF557, ZNF558, ZNF559, ZNF560, ZNF561, ZNF562, ZNF563, ZNF564, ZNF565, ZNF566, ZNF567, ZNF568, ZNF569,
ZNF57, ZNF570, ZNF571, ZNF572, ZNF573, ZNF574, ZNF575, ZNF576, ZNF577, ZNF578, ZNF579, ZNF580, ZNF581, ZNF582, ZNF583, ZNF584, ZNF585A, ZNF585B, ZNF586, ZNF587, ZNF587B, ZNF589, ZNF592, ZNF594, ZNF595,
ZNF596, ZNF597, ZNF599, ZNF600, ZNF605, ZNF606, ZNF607, ZNF610, ZNF611, ZNF613, ZNF614, ZNF615, ZNF616, ZNF618, ZNF619, ZNF620, ZNF621, ZNF623, ZNF624, ZNF625, ZNF626, ZNF627, ZNF628, ZNF629, ZNF630,
ZNF639, ZNF641, ZNF644, ZNF646, ZNF648, ZNF649, ZNF652, ZNF653, ZNF654, ZNF655, ZNF658, ZNF66, ZNF660, ZNF662, ZNF664, ZNF665, ZNF667, ZNF668, ZNF669, ZNF670, ZNF671, ZNF672, ZNF674, ZNF675, ZNF676,
ZNF677, ZNF678, ZNF679, ZNF680, ZNF681, ZNF682, ZNF684, ZNF687, ZNF688, ZNF689, ZNF69, ZNF691, ZNF692, ZNF695, ZNF696, ZNF697, ZNF699, ZNF7, ZNF70, ZNF700, ZNF701, ZNF705A, ZNF705B, ZNF705D, ZNF705G,
ZNF707, ZNF708, ZNF71, ZNF710, ZNF711, ZNF713, ZNF714, ZNF716, ZNF717, ZNF718, ZNF721, ZNF724, ZNF726, ZNF727, ZNF728, ZNF729, ZNF730, ZNF732, ZNF735, ZNF736, ZNF737, ZNF738, ZNF74, ZNF740, ZNF746,
ZNF747, ZNF749, ZNF75A, ZNF75D, ZNF76, ZNF761, ZNF764, ZNF765, ZNF766, ZNF768, ZNF77, ZNF770, ZNF771, ZNF772, ZNF773, ZNF774, ZNF775, ZNF776, ZNF777, ZNF778, ZNF780A, ZNF780B, ZNF781, ZNF782, ZNF783,
ZNF784, ZNF785, ZNF786, ZNF787, ZNF788P, ZNF789, ZNF79, ZNF790, ZNF791, ZNF792, ZNF793, ZNF799, ZNF8, ZNF80, ZNF800, ZNF805, ZNF808, ZNF81, ZNF812P, ZNF813, ZNF814, ZNF816, ZNF821, ZNF823, ZNF827,
ZNF829, ZNF83, ZNF831, ZNF835, ZNF836, ZNF837, ZNF84, ZNF841, ZNF843, ZNF844, ZNF845, ZNF846, ZNF85, ZNF850, ZNF852, ZNF853, ZNF860, ZNF862, ZNF865, ZNF875, ZNF878, ZNF879, ZNF880, ZNF891, ZNF90,
ZNF91, ZNF92, ZNF93, ZNF98, ZNF99, ZRSR2, ZSCAN1, ZSCAN10, ZSCAN12, ZSCAN16, ZSCAN18, ZSCAN2, ZSCAN20, ZSCAN21, ZSCAN22, ZSCAN23, ZSCAN25, ZSCAN26, ZSCAN29, ZSCAN30, ZSCAN31, ZSCAN32, ZSCAN4, ZSCAN5A, ZSCAN5B,
ZSCAN5C, ZSCAN5DP, ZSCAN9, ZXDA, ZXDB, ZXDC

Kinase: PRKX (protein kinase cAMP-dependent X-linked catalytic subunit)
